Organism: Homo sapiens
Source: miEAA, GO Annotations indirect mature

microRNAs (400):
hsa-miR-4429 hsa-miR-6780b-5p hsa-miR-4668-5p hsa-miR-527 hsa-miR-4252 hsa-miR-27b-3p hsa-miR-3614-3p hsa-miR-939-5p hsa-miR-4498 hsa-miR-6875-5p hsa-miR-127-3p hsa-miR-4265 hsa-miR-6857-3p hsa-miR-19a-3p hsa-miR-5006-5p hsa-miR-449b-3p hsa-miR-4713-5p hsa-miR-221-5p hsa-miR-3173-3p hsa-miR-199b-5p hsa-miR-1825 hsa-miR-324-3p hsa-miR-4297 hsa-miR-3136-3p hsa-miR-3183
hsa-miR-676-3p hsa-miR-103a-3p hsa-miR-4728-5p hsa-miR-885-3p hsa-miR-6808-5p hsa-miR-1249-5p hsa-miR-4749-3p hsa-miR-19b-3p hsa-miR-4533 hsa-miR-5582-5p hsa-miR-4794 hsa-miR-3167 hsa-miR-6893-5p hsa-miR-4528 hsa-miR-6749-3p hsa-miR-7106-5p hsa-miR-149-3p hsa-miR-6849-3p hsa-miR-7112-3p hsa-miR-210-3p hsa-miR-3691-3p hsa-miR-3126-5p hsa-miR-4418 hsa-miR-6818-3p hsa-miR-6801-3p
hsa-miR-6130 hsa-miR-125b-5p hsa-miR-3163 hsa-miR-4478 hsa-miR-335-5p hsa-miR-3928-3p hsa-miR-21-5p hsa-miR-1-3p hsa-miR-4482-3p hsa-miR-2116-3p hsa-miR-4683 hsa-miR-214-3p hsa-miR-6784-5p hsa-miR-4474-5p hsa-miR-6884-5p hsa-miR-6834-5p hsa-miR-6759-5p hsa-miR-4421 hsa-miR-6804-3p hsa-miR-4781-3p hsa-miR-8063 hsa-miR-101-3p hsa-miR-5581-5p hsa-miR-362-3p hsa-miR-99b-3p
hsa-miR-5010-3p hsa-miR-7843-3p hsa-miR-1205 hsa-miR-8083 hsa-miR-3650 hsa-miR-3911 hsa-miR-155-5p hsa-miR-3667-5p hsa-miR-203b-3p hsa-miR-6807-5p hsa-miR-7978 hsa-miR-182-5p hsa-miR-4695-5p hsa-miR-4257 hsa-miR-4264 hsa-miR-520f-5p hsa-miR-6856-3p hsa-miR-5087 hsa-miR-605-3p hsa-miR-6501-3p hsa-miR-4711-5p hsa-miR-4279 hsa-miR-10a-5p hsa-miR-4707-3p hsa-miR-4769-5p
hsa-miR-2355-3p hsa-miR-15b-3p hsa-miR-508-5p hsa-miR-6848-5p hsa-miR-6895-3p hsa-miR-411-5p hsa-miR-6126 hsa-miR-877-5p hsa-miR-7-5p hsa-miR-6888-5p hsa-miR-4662a-5p hsa-miR-4768-3p hsa-miR-4423-3p hsa-miR-193b-3p hsa-miR-432-5p hsa-miR-4755-3p hsa-miR-31-5p hsa-miR-6819-3p hsa-miR-484 hsa-miR-7161-5p hsa-miR-203a-5p hsa-miR-1343-5p hsa-miR-5690 hsa-miR-224-3p hsa-miR-6796-5p
hsa-miR-6782-5p hsa-miR-6757-5p hsa-miR-6847-5p hsa-miR-6810-3p hsa-miR-4696 hsa-miR-6747-3p hsa-miR-320a-3p hsa-miR-6867-5p hsa-miR-6769b-3p hsa-miR-6133 hsa-miR-6877-3p hsa-miR-7109-3p hsa-miR-6134 hsa-miR-4282 hsa-miR-6811-5p hsa-miR-7-2-3p hsa-miR-3151-5p hsa-miR-6825-5p hsa-miR-1286 hsa-miR-3150a-3p hsa-miR-6727-3p hsa-miR-548ad-3p hsa-miR-6734-3p hsa-miR-6855-5p hsa-miR-4284
hsa-miR-4649-3p hsa-miR-581 hsa-miR-218-5p hsa-miR-26b-5p hsa-miR-3929 hsa-miR-27a-3p hsa-miR-6751-3p hsa-miR-4488 hsa-miR-133a-3p hsa-miR-570-3p hsa-miR-7160-5p hsa-miR-7-1-3p hsa-miR-6806-5p hsa-miR-4725-3p hsa-miR-3667-3p hsa-miR-6826-3p hsa-miR-6502-3p hsa-miR-3978 hsa-miR-3149 hsa-let-7b-5p hsa-miR-6778-5p hsa-miR-766-3p hsa-miR-4698 hsa-miR-4474-3p hsa-miR-7515
hsa-miR-5697 hsa-miR-5694 hsa-miR-4793-3p hsa-miR-6771-5p hsa-miR-6791-3p hsa-miR-6090 hsa-miR-6832-5p hsa-miR-4654 hsa-miR-3175 hsa-miR-92b-3p hsa-miR-6768-3p hsa-miR-485-5p hsa-miR-6127 hsa-miR-4493 hsa-miR-6871-3p hsa-miR-4508 hsa-miR-6822-5p hsa-miR-1323 hsa-miR-455-3p hsa-miR-92a-3p hsa-miR-1827 hsa-miR-6890-5p hsa-miR-5196-3p hsa-miR-361-3p hsa-miR-4722-5p
hsa-miR-296-3p hsa-miR-644a hsa-miR-1233-5p hsa-miR-5685 hsa-miR-532-3p hsa-miR-3612 hsa-miR-593-3p hsa-miR-134-5p hsa-miR-4786-5p hsa-miR-4740-5p hsa-miR-4281 hsa-miR-3662 hsa-miR-4690-3p hsa-miR-98-5p hsa-miR-7159-3p hsa-miR-106a-3p hsa-miR-4648 hsa-miR-6890-3p hsa-miR-5692a hsa-miR-4703-5p hsa-miR-3942-5p hsa-miR-589-3p hsa-miR-3934-3p hsa-miR-4271 hsa-miR-661
hsa-miR-299-5p hsa-miR-5191 hsa-miR-4641 hsa-miR-3074-3p hsa-miR-650 hsa-miR-4513 hsa-miR-187-5p hsa-miR-1247-3p hsa-miR-8073 hsa-miR-940 hsa-miR-138-5p hsa-miR-342-5p hsa-miR-4680-5p hsa-miR-522-3p hsa-miR-1271-5p hsa-miR-339-5p hsa-miR-3613-3p hsa-miR-486-3p hsa-miR-4715-3p hsa-miR-582-5p hsa-miR-26a-5p hsa-miR-2681-3p hsa-miR-222-3p hsa-miR-125a-3p hsa-miR-664a-5p
hsa-miR-4487 hsa-miR-622 hsa-miR-7108-3p hsa-miR-6881-5p hsa-miR-665 hsa-miR-6783-5p hsa-miR-3915 hsa-miR-4786-3p hsa-miR-3170 hsa-miR-150-5p hsa-miR-506-3p hsa-miR-873-5p hsa-miR-5197-5p hsa-miR-185-3p hsa-miR-762 hsa-miR-6758-3p hsa-miR-6818-5p hsa-miR-4492 hsa-miR-6512-3p hsa-miR-3136-5p hsa-miR-199a-5p hsa-miR-8485 hsa-miR-329-3p hsa-miR-193b-5p hsa-miR-4664-5p
hsa-miR-6746-5p hsa-miR-7158-3p hsa-miR-4272 hsa-miR-4303 hsa-miR-3675-5p hsa-miR-548an hsa-miR-8062 hsa-miR-5197-3p hsa-miR-4793-5p hsa-miR-4510 hsa-miR-501-5p hsa-miR-134-3p hsa-miR-941 hsa-miR-100-5p hsa-miR-3622a-5p hsa-miR-3166 hsa-miR-223-3p hsa-miR-5001-5p hsa-miR-4747-5p hsa-miR-548o-3p hsa-miR-3179 hsa-miR-122-3p hsa-miR-197-3p hsa-miR-320b hsa-miR-5187-3p
hsa-miR-4776-3p hsa-miR-4697-5p hsa-miR-1199-5p hsa-miR-223-5p hsa-miR-491-5p hsa-miR-331-3p hsa-miR-4322 hsa-miR-7977 hsa-miR-4439 hsa-miR-4753-5p hsa-miR-6779-3p hsa-miR-320c hsa-miR-4723-3p hsa-miR-876-5p hsa-miR-4433a-3p hsa-miR-1273h-3p hsa-miR-132-3p hsa-miR-483-5p hsa-miR-192-5p hsa-miR-6074 hsa-miR-10b-5p hsa-miR-4762-5p hsa-miR-6883-5p hsa-miR-576-5p hsa-miR-451b
hsa-miR-1976 hsa-miR-124-3p hsa-miR-7703 hsa-miR-6131 hsa-miR-6855-3p hsa-miR-6785-5p hsa-miR-6511b-5p hsa-miR-4684-5p hsa-miR-6829-3p hsa-miR-548c-3p hsa-miR-147a hsa-miR-3118 hsa-miR-24-3p hsa-miR-6894-5p hsa-miR-548u hsa-miR-4722-3p hsa-miR-1266-5p hsa-miR-6720-5p hsa-miR-874-5p hsa-miR-943 hsa-miR-125a-5p hsa-miR-518a-5p hsa-miR-509-5p hsa-miR-6744-3p hsa-miR-16-5p
hsa-miR-30c-5p hsa-miR-939-3p hsa-miR-6129 hsa-miR-2278 hsa-miR-3169 hsa-miR-4296 hsa-miR-320d hsa-miR-6758-5p hsa-miR-6823-5p hsa-miR-4684-3p hsa-miR-5699-3p hsa-miR-5196-5p hsa-miR-744-5p hsa-miR-4725-5p hsa-miR-1237-5p hsa-miR-1236-3p hsa-miR-6797-5p hsa-miR-6124 hsa-miR-6742-5p hsa-miR-552-3p hsa-miR-4732-5p hsa-miR-4771 hsa-miR-6864-5p hsa-miR-96-5p hsa-miR-6846-5p
hsa-miR-7155-3p hsa-miR-4518 hsa-miR-5681a hsa-miR-6752-3p hsa-miR-766-5p hsa-miR-6769a-3p hsa-miR-6763-5p hsa-miR-3064-3p hsa-miR-3936 hsa-miR-6515-3p hsa-miR-151a-3p hsa-miR-4757-5p hsa-miR-4635 hsa-miR-4447 hsa-miR-6750-5p hsa-miR-6891-5p hsa-miR-4472 hsa-miR-4463 hsa-miR-196a-5p hsa-miR-3200-5p hsa-miR-4710 hsa-miR-7150 hsa-miR-370-5p hsa-miR-509-3-5p hsa-miR-18a-5p

microRNA set: regulation of actin filament polymerization (GO:0030833)
